Disease: Charcot-Marie-Tooth disease recessive intermediate A
Species: Mus musculus
Database: Alliance of Genome Resources disease annotations
Description: A Charcot-Marie-Tooth disease intermediate type that has material basis in homozygous mutation in the GDAP1 gene on chromosome 8q21.
Identifier: DOID:0110201
Synonyms: autosomal recessive intermediate Charcot-Marie-Tooth disease type A; Charcot-Marie-Tooth neuropathy, recessive intermediate A; CMTRIA; RI-CMTA
Parent terms: is a Charcot-Marie-Tooth disease intermediate type; is a autosomal recessive disease
Evidence codes: IEA electronic annotation

Associated genes (1):
- Gdap1 (ganglioside-induced differentiation-associated-protein 1): implicated via orthology, IEA based on GDAP1 (Hsa)
